Organism: Mus musculus
Source: miEAA, miRPathDB GO Biological process mature

microRNAs (1):
mmu-miR-1949

microRNA set: metanephric nephron development
